MP_ABNORMAL_SKELETON_PHYSIOLOGY
Mus musculus, MSigDB 2026.2.Mm, Mammalian Phenotype Ontology

any functional anomaly of the bony framework of the body

Exact source: MP:0001533

Members (631):
Mpi, Cyb561, En1, P2rx7, Fbn1, Clec4a2, Cthrc1, Tmem178, Fam117b, Memo1, Mepe, Pex7, Sparc, Ctss, Dusp6, Pcolce, Postn, Mtnr1a, Calca, Bbln, Gdf5, Spns2, Il20ra, Slc27a4, Cd274,
Foxn3, Pthlh, Usp1, Enpp1, Cyp27b1, Atp6v1h, Fbn2, Stat1, Itgb1bp1, Gfra4, Matn3, Pbx1, D430041D05Rik, Lrp3, Nabp2, Gpc3, Gsn, Hyal1, Cytl1, Nppc, Tnfsf11, Cyp24a1, Phex, Ddx52, Slc13a4,
Hoxa4, Kat6b, Plcg2, Pgr, Sfrp2, Ltb4r1, Ric1, Trps1, Aldh2, Fas, Pglyrp1, Tbc1d2b, Gpr55, T, Pecam1, Pmepa1, Gab2, Igf2, Acp5, Ffar2, Ank, Plod2, Rnf2, Csgalnact1, Tbx15,
Il1r1, Tgfbr1, Hspg2, Col9a1, Slc10a7, 2810408A11Rik, Asah1, Kl, Npr2, Arid5b, Plekho1, Lnpk, Cd276, Cnn1, Esr1, Ednrb, Lrp6, Ehmt1, Hdac4, Foxc2, Ltbp3, Serpinf1, Lrp5, Prlr, Pyy,
Fgr, Ifitm5, Slc34a1, Pla1a, Pik3cd, Smad3, Vangl2, Lif, Runx3, Sox5, Tnf, Cd59a, Fgf18, Ltb4r2, Aff3, Mir185, Tent5a, Nsd2, Tgfbr3, Clec11a, Comp, Hs2st1, Cav1, Fam210a, Il11,
Prickle1, Hoxd13, Fpr2, Nlrp3, Igf1r, Crtap, Tia1, Gli3, Wdr11, Cul7, Zfp467, Htr1b, Mysm1, Nos3, Fmod, Isg15, Nr3c1, Dhrs3, Tmem53, Wwox, Tbx22, Dchs1, Col1a2, Slc39a13, Mta3,
Gja1, Inpp5e, Gc, Edil3, Xylt1, Col10a1, Casr, Phospho1, Ids, Ager, Prdm5, Sh3pxd2b, C1qtnf3, Gli2, Tmco1, Adam8, Tshr, Cxcr2, Clec2d, Limd1, Ptgs2, Bmal1, Tgfb1, Mia3, Pkd1,
Irs1, Tmem119, Mmp9, Adipoq, Rspo2, Syk, Zap70, Phf20, Cdkn1c, Id4, Selp, Jak1, Slc20a1, Fuz, Pdcd1, Adamts5, Marchf9, Lta, Cisd2, Spon1, Tnfrsf11b, Ighm, Gpsm3, Tcirg1, Axin2,
Hoxc10, Ccn2, Cbfb, Sqstm1, C3, Rps7, Drg2, Farp2, Nfkbib, Tns3, Wnt9a, Mbtps2, Tpsb2, Mitf, Pgap4, Notch2, Evc2, Fgfr1, Npr3, Fzd9, Fgfr3, Dusp1, Slc7a7, Babam2, Ccr2,
Src, Wdr4, Panx3, Myf5, Bmncr, Sod3, Samd1, Cyp19a1, Tlr4, Aif1, Mmp2, Cfp, Ryr1, Cbs, Mmd, Mgat2, Ihh, Il27ra, Nsdhl, Prss50, Dnmt3a, Col27a1, Pdgfra, Xylb, Mir188,
Tacr1, Cldn18, Fam20c, Tnfrsf11a, Rpl29, Cd68, Grin2d, Cd47, Stag1, Scx, Amer1, Slc24a3, Wwtr1, Ptgs1, Runx2, Fndc3b, Ndst1, Alox5ap, Erf, P3h1, Gas5, Col14a1, Col12a1, Nog, Pstpip2,
Tyrobp, Mllt3, Meox2, Foxc1, Ano6, Cebpb, Twist1, Frem1, C1qtnf6, Fgfr2, Plekhm1, Pkdcc, Ebf2, Gskip, Rab33b, Errfi1, Megf8, Duox2, Il1r2, Prkar1a, Kdm6b, Lrrk1, Bmp7, Ezh2, Gsk3b,
Mefv, Thbs3, Neil1, Bmp6, Cst5, Ibsp, Gulo, Nudt7, Rag1, Kcnj2, Gprc6a, Arb2a, Hcst, Wnt5a, Gse1, Lmnb1, Ccdc154, Rassf2, Cnot3, Nfe2, Mgp, Fat4, Sharpin, Six1, Satb2,
Dll3, Sox11, Akr1a1, Naca, Slc38a10, Traf6, Sox9, Myog, Pds5a, Sfrp4, Derl2, Cnmd, Zfp36, Ccp110, Dhx40, Abcb4, Gpr68, Zmpste24, Lgals9, Dnm3os, Asap1, Scube3, Clec5a, Inpp4b, Elk4,
Itgb2, Spin4, Lrp4, Ror2, Tyk2, Naa10, Slc4a2, Wdr19, Tlr2, Irak3, Epc1, Tarm1, Hhat, Lmna, Ctsl, Prtg, Pglyrp2, Nid2, Shh, Syvn1, Bbx, Il6st, Nos2, Il6, Atp6v0d2,
Cd200, Dusp2, Clcn7, Dyrk2, Acp2, Dppa4, Wnt10a, Pole3, Notch3, Inpp5d, Glce, Bmx, Frzb, Pls3, Irf6, Csf1, Wnt3a, Fasl, Wipf1, Slc29a1, Hdac8, Ostm1, Twsg1, Col11a1, Pik3cg,
Fga, Pappa, Zfhx4, Lama2, Ttll4, Ciita, Prkcd, Prkg2, Fgfrl1, Fndc5, Sp7, Acan, Klf10, Mecom, Galc, Was, Trip11, Slc26a2, Id1, Acvr1, Adrb2, Ly6a, Plagl1, Nmnat1, Mmp13,
Sh3bp2, Nr1h2, Fcgr3, Tob1, Wnt16, Dkk2, Snx10, Pth1r, Myf6, Alpl, Pfas, Wdr1, Pth, Dpp3, Dmp1, Iapp, Tnni2, Sik3, Adgrg6, Tnfsf10, Ctla4, Atp7a, Mir140, Myd88, Apaf1,
Prdm16, Camk4, Cep57, Creb3l1, Ppib, Nacc1, Tacc3, Ptger4, Phf14, Ndst2, Tnfsf15, Hyal2, F2, Cd44, Csf1r, Tnnt3, Pcgf2, Igf1, Chuk, Gcm2, Pparg, Zeb1, Epyc, Tab1, Spp1,
Gna11, Notum, Ash1l, Cebpe, Ghr, Lpin1, Cxxc5, Cpne7, Mettl5, Cant1, Mvk, Flnb, Egr2, Il10, Fosl2, Gnptab, Stim1, Tnfaip3, Tnfsf13, Nbr1, Gpc6, Mta1, Ifngr1, Cpap, Fig4,
Rin3, Ptpn2, Cfb, Alkbh1, Pex2, Ncoa1, Fgl1, Nfix, Fcgr4, Rps6ka3, Sbno2, Gt(ROSA)26Sor, Gata1, Glrb, Mmp14, B3glct, Intu, Thra, Bgn, Ddr1, Evc, Tob2, Sin3b, Plat, Tm4sf19,
Itln1, Ptch1, Papss2, Hivep3, Kitl, Ppard, Nkx3-2, Uros, Per2, Tcof1, Mmp3, Cdkn1a, Dcstamp, Rnf169, Mef2c, Smpd3, Siglec15, Sost, Kit, Ptpre, Bmp5, Cd14, Il1rn, Fcgr1, Eif2ak3,
Tmem64, Nedd4, Chad, Six2, Tcf15, Ksr1, Nell1, Cry2, Msx2, Tmem107, Fcgr2b, Ebf1, Mrps35, Col1a1, Ext2, Terc, Fblim1, Vdr, Smurf1, Mks1, Irf1, Prrx1, Rasgrp4, Pds5b, Cilk1,
Thrb, Xbp1, Nod2, Esr2, Dlx5, Med31, Plau, Crebbp, Ptprc, Parvb, Clk1, Lgals3, Lasp1, Sp3, Khdrbs1, Cd1d1, Il1b, Fgf23, Plk2, Dgkz, Pgd, Firrm, Nipbl, Fstl1, F2rl1,
Atf4, Ccn3, Ptpn6, Igf2r, Psen1, Chsy1, Ahdc1, Hax1, Cdk10, Pax8, Itgb3, Casp3, Esrra, Utf1, Fgf9, Scube2, Gulp1, Suco, Gpr65, Apoe, Calcr, Ncor2, Hells, Ctsk, Ano5,
Col2a1, Bmpr2, Sostdc1, Socs3, Glg1, Cd69
